ATF4
Homo sapiens, miEAA, NPInter mature

microRNAs (7):
- hsa-miR-1283
- hsa-miR-1324
- hsa-miR-155-3p
- hsa-miR-187-3p
- hsa-miR-342-3p
- hsa-miR-378a-3p
- hsa-miR-548v
